Organism: Danio rerio
Source: Alliance of Genome Resources disease annotations
Evidence codes: IEA electronic annotation

Associated genes (3):
- cst14a.1 (cystatin 14a, tandem duplicate 1): implicated via orthology, IEA based on CSTA (Hsa)
- cst14a.2 (cystatin 14a, tandem duplicate 2): implicated via orthology, IEA based on CSTA (Hsa)
- cst14b.1 (cystatin 14b, tandem duplicate 1): implicated via orthology, IEA based on CSTA (Hsa)

Disease: peeling skin syndrome 4
A peeling skin syndrome that has material basis in homozygous mutation in the CSTA gene on chromosome 3q21.1.
Identifier: DOID:0070523
Synonyms: CSTA-RELATED CONDITION; exfoliative ichthyosis, autosomal recessive, IBS-like; exfoliative ichthyosis, autosomal recessive, ichthyosis bullosa of Siemens-like; ichthyosis bullosa of Siemens-like; PSS4
Parent terms: is a peeling skin syndrome
